Ap1ar
Mus musculus, miEAA, miRTarBase mature

microRNAs (13):
mmu-miR-1187, mmu-miR-466a-5p, mmu-miR-466d-5p, mmu-miR-466e-5p, mmu-miR-466h-5p, mmu-miR-466i-5p, mmu-miR-466j, mmu-miR-466k, mmu-miR-466l-5p, mmu-miR-466m-5p, mmu-miR-466n-5p, mmu-miR-466p-5p, mmu-miR-669m-5p
